# SCMH1 (Scm polycomb group protein homolog 1)

Organism: Homo sapiens
Source: ChEA3 tissue library, liver
Content: genes co-expressed with the factor in samples of this tissue

Co-expressed genes (300):
MAGED4B ASXL1 EBF4 AFP CRELD2 PKDCC TSPYL2 CAPRIN2 LGI4 HSPA5 PDIA4 TRNP1 PDIA6 PLEKHH1 COL4A5 HSP90B1 HYOU1 CASK TBC1D3K MOSPD1 GGA3 RCBTB1 MAGED1 ZBTB40 ZNF223
TOP6BL GBF1 ZMYM3 SLC1A3 OCRL ATP2A2 HNRNPA1P27 FLRT2 ZSCAN12P1 NFRKB FLRT3 PGF MANF IGF2BP2 MAST2 MBD1 KDM5C RAB15 ZNF761 ZNF558 COL4A6 ANAPC4 PLXNA3 AC226119.4 PTPRM
CRELD1 GGTLC5P DNAJB11 RRBP1 SPINK1 RPRM GPC3 BCORL1 ESRP1 SIPA1L1 HOOK3 SEC31A SYTL5 LCN9 TOP3B PRSS46P NRDC OFD1 PRKCSH CXCL17 FYRD1 SPINT1 WDR27 AFDN UBA1
SLC12A4 CUL7 PDIA3 ZNF165 ACAP3 DUSP13B IGSF3 ZNF614 SLC25A36 CEACAM19 TUT4 ACIN1 CNOT11 S100A13 CNOT3 NAP1L4P1 VN1R51P H2AP OVOL2 MIA-RAB4B SLC7A6 RFX6 EDA2R AP3D1 CANX
AK4 ZNF841 CTPS2 TYRO3 ZNF160 MERTK ZNF204P KCND1 MORF4L2 BATF3 SMARCA1 HNRNPA1P64 RCC2P6 DOCK3 MYO3A ALOX15B SUCO GGT3P LAMA1 RNF215 DAGLA FAM193B SSXP10 MOGS OTX2
ZDHHC7 GRIP1 FAM219B STX3 MOV10 AKAP17A PARM1 PWWP3B JADE3 TRPV6 ZNF202 DDOST TMEM50B CCNJ AP1G2 AC078899.3 GOLM1 PHF8 CNKSR1 MIER3 HS6ST2 THOC5 PI4KAP2 AC013268.3 RP11-420K14.1
CCDC93 CALR PRPF39 RP5-1187M17.10 MSTO2P NINL ZG16 OCLN ZNF189 PTOV1 CAPN12 EDA PACSIN2 VCP NEU1 WASH6P DPY19L3 MSTO1 CTD-2331H12.5 IHH FNBP4 MS4A18 PDCL3P4 HERPUD1 MYSM1
SYT6 WSB1 RGL3 PVR GAS2L1P2 ZNF211 PARP6 FOXJ3 LAMB2 ZDHHC9 MANBA OTUD5 TNFRSF10B CLSTN3 MAP3K9 DRAXINP1 ATXN7L3 POFUT2 GRIPAP1 RAB5B RBM5 CYMP DAZAP1 ZNF419 OR8Q1P
LHFPL2 RALGAPB YTHDF1 CH17-248H7.2 ANO9 RBM39 APBB1 RPN2 NT5C2 PAPOLA SOS1 HNRNPDL RGPD6 BRICD5 VANGL2 MFGE8 MAPK8IP3 SF3B2 WDR6 LL0XNC01-131B10.2 AC087762.1 CPT1B CTD-2503O16.1 C1QL2 CLDN18
NPC1 TMEM164 IWS1 ZNF177 CCDC120 SETD5 ATXN2L MUTYH P2RY6 ABCA7 F11R HEPH ALPK3 VAT1 MTA3 CLEC18C FAF2 ZNF391 SUPT5H UBE2Q2 STK39 YTHDC1 ZSCAN4 MOB3B PRPF40B
SLC39A7 LRRC1 DVL3 CIB2 AKAP8 RPS6KA3 CCNL2 PIGG GJA1 UBQLN4 GTF2IP4 WASH2P CLDN6 PGM3 ZNF607 GFPT1 TTC3 TRIM6 SCYL1 BRD2 ATP9A SLC9A7 GOLGA8A SURF4 KDM6A
GANAB OSBPL2 KPNA3 NEDD4L CADM4 CDRT4 SLC9A6 IGF2BP1 MIS12 MICAL2 ZNF532 SEMA6A LMTK3 DCAF5 FAM9A SEL1L RBM10 KRTDAP RBM6 ISX CC2D1B BIN1 SALL4 FAM220CP TCEAL9
